Organism: Mus musculus
Source: MSigDB 2026.2.Mm, Mammalian Phenotype Ontology

Members (15):
Chrd Ctsk Dlx5 Dlx6 Gsc Hhat Irf6 Ror2 Rspo2 Slc10a7 Tbx15 Tgfb2 Trps1 Wdr19 Zeb1

Set: MP_ABNORMAL_MANDIBULAR_ANGLE_MORPHOLOGY
any structural anomaly of the portion of the mandible where the body of the mandible (horizontal portion) and the rami (perpendicular portions) meet; these normally unite nearly at right angles
Exact source: MP:0004596
